PRDM4 human tf ARCHS4 coexpression
Homo sapiens, Enrichr library ARCHS4 TFs Coexp

Set type: genes whose expression correlates most with the named gene across public RNA-seq samples
Resource: http://amp.pharm.mssm.edu/archs4

Genes (299):
PRPF8, KCMF1, SMG1, U2AF2, ATP13A3, POLR2A, GSK3B, SETD1A, ZBTB21, SF1, PLEKHF2, POM121, TEX261, BICRAL, AGPAT3, SMG5, UBE2Q1, RAB5B, PLAGL2, SLK, WDTC1, SRCAP, APH1A, ATXN7L3, UBTF,
PABPC4, AMBRA1, STRN, TRBV11-1, UBQLN1, TENT4A, OTUD4, SLC7A1, LARP1, DDX42, JOSD1, CANX, PLEKHM2, MED13L, ZNF768, UPF1, ZC3H11A, LRRC59, TRAF3, UBC, UHMK1, CNOT11, TMED7-TICAM2, MYH9, WDR82,
NOP14, SMG7, ADAR, DIAPH1, ADIPOR2, RIPK1, GLYR1, PRDM2, FAM120A, USP36, GANAB, GCN1, ARHGAP35, MAML1, EIF4B, IPO7, TGOLN2, ACIN1, MTMR1, EPG5, GATAD2A, TET3, CNOT1, SPEN, NOMO1,
EFR3A, PPFIA1, RNF40, PRPF19, MECP2, ARCN1, PI4K2A, XPOT, RPTOR, RALGAPB, SRRM2, UBR4, ACVR1, ANKHD1-EIF4EBP3, POM121C, ATXN7, HNRNPL, RP11-215D10.1, EIF4G1, SLC61A1, PICALM, ZZEF1, RNF38, PPRC1, CRAMP1,
KMT2D, RLIM, KHSRP, SP1, MAPKAP1, ZNF777, GALNT10, SCAF8, TRIO, CCNB3, ZNF598, RTEL1, GTF3C1, CREB3L2, IPO8, BRD2, HNRNPUL1, TRAPPC10, HTT, EFCAB14, GBF1, TAB2, MCMBP, AEN, AHCTF1,
ASXL1, TBC1D9, HIPK1, SEC61A1, MAZ, CAMSAP1, TLK2, CPSF7, RELCH, RNF169, MAPKAPK2, AC009502.1, DENND11, AKT1, NOP9, NPC1L1, CMTR1, WDR26, OCRL, UNC119B, ATXN2L, CHD8, BLTP2, PRRC2A, GIT1,
BMF, STK24, TBC1D9B, ETF1, SEC16A, HIVEP2, ZHX3, SUPT6H, TRIP12, TCF20, ATXN1L, IQGAP1, DNAJC13, ATP11B, PAK2, CTNNA1P1, WAPL, DDX17, CDC42BPB, CDR2, SND1, FAM168B, DIDO1, CARM1, KDM5C,
QSOX2, F8A1, PPP4R3B, TNKS2, AGFG1, KDM2A, PDCD6IP, RAPGEF1, TRAK1, CLTC, FBRS, PTTG3P, CREBBP, PCNX3, TASOR2, ITPR3, ZBTB40, PTPN11, USP7, REXO1, SMAD3, PES1, SZRD1, MEPCE, NOTCH2,
HNRNPUL2-BSCL2, ARHGDIA, ISY1-RAB43, USP34, MBTPS1, UBP1, CYLD, RANBP2, KHNYN, NSD1, SMCR8, SRF, PITRM1, TNFRSF10B, BAZ2A, ERAP2, CHUK, RAD23B, IRAK1, STRN4, PABPC1, NUS1, TAOK2, ZNF664, TATDN2,
ZNF592, ZNF217, UBE2Z, LASP1, NUFIP2, CCNT1, ANKRD52, MYOF, USP12, CERS2, NUP153, SIK3, SF3A1, RPRD2, HUWE1, CUX1, SETD1B, PATL1, ATF4, ZBTB4, SLC25A43, SMURF1, ELK1, OSGIN2, ASXL2,
CAPNS1, KDM1B, SIN3A, PIP5K1A, SF3B2, BRPF1, CSDE1, HYOU1, HDLBP, DIP2B, ZNF703, BMI1, GNB1, ZDHHC5, DHX38, PDPK1, SENP3, SCAF1, PDS5A, CBX4, AFF4, ASB9P1, DYRK1A, ICE1, MED13,
OSBP, EEF2, B4GALT5, GIMAP3P, RAB35, GNA13, BCLAF1, PPP1R9B, TRRAP, PIKFYVE, CDK12, NPC1, YRDC, KDM3B, INO80, PPTC7, TMEM63B, UBE3C, ZFP91, RIC1, FLII, MGAT5, DLST, TBC1D14
